Organism: Xenopus laevis
Source: Gene Ontology annotations
Aspect: molecular function
Evidence codes: IEA electronic annotation

Genes annotated directly (2):
- otc.S (ornithine transcarbamylase S homeolog): enables, IEA
- cad.L (carbamoyl-phosphate synthetase 2, aspartate transcarbamylase, and dihydroorotase L homeolog): enables, IEA

GO term: carboxyl- or carbamoyltransferase activity
Catalysis of the transfer of a carboxyl- or carbamoyl group from one compound (donor) to another (acceptor).
Identifier: GO:0016743
Synonyms: carboxyl- and carbamoyltransferase activity
Parent terms: is a transferase activity, transferring one-carbon groups
Child terms with annotated genes: aspartate carbamoyltransferase activity (1); ornithine carbamoyltransferase activity (1)
